# MP:0010792 abnormal stomach mucosa morphology

Organism: Mus musculus
Source: Enrichr library MGI Mammalian Phenotype 2017
Set type: genes associated with a phenotype

Genes (22):
- Cckbr (cholecystokinin B receptor)
- Tff1 (trefoil factor 1)
- Gast (gastrin)
- Ocln (occludin)
- A4gnt (alpha-1,4-N-acetylglucosaminyltransferase)
- Cybb (cytochrome b-245, beta polypeptide)
- Cldn18 (claudin 18)
- Runx3 (runt related transcription factor 3)
- Foxl1 (forkhead box L1)
- Slc9a4 (solute carrier family 9 (sodium/hydrogen exchanger), member 4)
- Ca9 (carbonic anhydrase 9)
- Spdef (SAM pointed domain containing ets transcription factor)
- Mcoln1 (mucolipin 1)
- Il6st (interleukin 6 signal transducer)
- Rag2 (recombination activating gene 2)
- Fut7 (fucosyltransferase 7)
- Tff2 (trefoil factor 2 (spasmolytic protein 1))
- Atp4b (ATPase, H+/K+ exchanging, beta polypeptide)
- Aire (autoimmune regulator)
- Inha (inhibin alpha)
- Iqgap1 (IQ motif containing GTPase activating protein 1)
- Dcn (decorin)
